Organism: Homo sapiens
Source: Gene Ontology annotations
Aspect: biological process
Evidence codes: IBA biological aspect of ancestor; IDA direct assay; IEA electronic annotation; IGI genetic interaction; IMP mutant phenotype; ISS sequence or structural similarity; NAS non-traceable author statement

Genes annotated directly (23):
- AKT3 (AKT serine/threonine kinase 3): involved in, IMP PMID:18524868
- ATP13A2 (ATPase cation transporting 13A2): involved in, IDA (occurs in cerebral cortex neuron) PMID:22186024; IMP PMID:22198378; IBA; IEA
- DNM1L (dynamin 1L): involved in, IEA
- EP300 (EP300 lysine acetyltransferase): involved in, ISS; IEA
- GOLPH3 (golgi phosphoprotein 3): involved in, IDA PMID:16263763
- MGARP (mitochondria localized glutamic acid rich protein): involved in, ISS
- MIEF2 (mitochondrial elongation factor 2): involved in, IMP PMID:29361167
- MUL1 (mitochondrial E3 ubiquitin protein ligase 1): involved in, IMP PMID:24898855
- OPA1 (OPA1 mitochondrial dynamin like GTPase): involved in, IEA
- PARL (presenilin associated rhomboid like): involved in, IMP PMID:21355049
- PDE2A (phosphodiesterase 2A): involved in, IBA
- PINK1 (PTEN induced kinase 1): involved in, IMP (occurs in dopaminergic neuron) PMID:21508222
- PISD (phosphatidylserine decarboxylase): involved in, IMP PMID:30858161
- PRKN (parkin RBR E3 ubiquitin protein ligase): involved in, IGI with PINK1 PMID:19279012; NAS PMID:20890124; IDA (part of response to endoplasmic reticulum stress) PMID:21113145
- PRMT6 (protein arginine methyltransferase 6): involved in, IDA PMID:30420520
- RAP1GDS1 (Rap1 GTPase-GDP dissociation stimulator 1): involved in, IMP PMID:27716788
- RHOT1 (ras homolog family member T1): involved in, IMP PMID:27716788
- SIRT7 (sirtuin 7): involved in, IMP PMID:30420520; ISS; IEA
- SLC30A9 (solute carrier family 30 member 9): involved in, IDA PMID:34716203
- SQSTM1 (sequestosome 1): involved in, NAS PMID:20890124
- STOX1 (storkhead box 1): involved in, IMP (occurs in placenta labyrinth; occurs in placenta junctional zone; occurs in trophoblast cell) PMID:24738702
- TMX2 (thioredoxin related transmembrane protein 2): involved in, IMP PMID:41175374
- VPS35 (VPS35 retromer complex component): involved in, IGI with UniProtKB:B1WBS4, UniProtKB:Q6AY86 (has input VPS26A; has input VPS26B) PMID:26618722

Further genes annotated to more specific terms (91):
- A0ABJ7H8I7
- ACAA2 (acetyl-CoA acyltransferase 2)
- ADCK1 (aarF domain containing kinase 1)
- AKT1 (AKT serine/threonine kinase 1)
- AURKA (aurora kinase A)
- BAD (BCL2 associated agonist of cell death)
- BAK1 (BCL2 antagonist/killer 1)
- BAX (BCL2 associated X, apoptosis regulator)
- BBC3 (BCL2 binding component 3)
- BCL2L1 (BCL2 like 1)
- BCL2L11 (BCL2 like 11)
- BID (BH3 interacting domain death agonist)
- BIK (BCL2 interacting killer)
- BMF (Bcl2 modifying factor)
- BNIP3 (BCL2 interacting protein 3)
- BOK (BCL2 family apoptosis regulator BOK)
- C11orf65 (chromosome 11 open reading frame 65)
- CASP1 (caspase 1)
- CASP6 (caspase 6)
- CLU (clusterin)
- CYRIB (CYFIP related Rac1 interactor B)
- DCN (decorin)
- DDHD1 (DDHD domain containing 1)
- ENDOG (endonuclease G)
- FAM162A (family with sequence similarity 162 member A)
- FIS1 (fission, mitochondrial 1)
- FXN (frataxin)
- FZD9 (frizzled class receptor 9)
- GHITM (growth hormone inducible transmembrane protein)
- GPER1 (G protein-coupled estrogen receptor 1)
- GPX1 (glutathione peroxidase 1)
- GSK3A (glycogen synthase kinase 3 alpha)
- GSK3B (glycogen synthase kinase 3 beta)
- GZMK (granzyme K)
- HGF (hepatocyte growth factor)
- HIP1R (huntingtin interacting protein 1 related)
- HRK (harakiri, BCL2 interacting protein)
- HSPA1A (heat shock protein family A (Hsp70) member 1A)
- HUWE1 (HECT, UBA and WWE domain containing E3 ubiquitin protein ligase 1)
- IFI6 (interferon alpha inducible protein 6)
- IGF1 (insulin like growth factor 1)
- INF2 (inverted formin 2)
- IRGM (immunity related GTPase M)
- KDR (kinase insert domain receptor)
- LRRK2 (leucine rich repeat kinase 2)
- MAPT (microtubule associated protein tau)
- MARCHF5 (membrane associated ring-CH-type finger 5)
- MCU (mitochondrial calcium uniporter)
- MFF (mitochondrial fission factor)
- MICU1 (mitochondrial calcium uptake 1)
- MIEF1 (mitochondrial elongation factor 1)
- MISO1 (mitochondrial inner membrane subdomain organizer 1)
- MLLT11 (MLLT11 transcription factor 7 cofactor)
- MMP9 (matrix metallopeptidase 9)
- MOAP1 (modulator of apoptosis 1)
- MPV17L (MPV17 mitochondrial inner membrane protein like)
- MSTO1 (misato mitochondrial distribution and morphology regulator 1)
- MTCH2 (mitochondrial carrier 2)
- MTFP1 (mitochondrial fission process 1)
- MYO19 (myosin XIX)
- NOL3 (nucleolar protein 3)
- OMA1 (OMA1 zinc metallopeptidase)
- PGAM5 (PGAM family member 5, mitochondrial serine/threonine protein phosphatase)
- PID1 (phosphotyrosine interaction domain containing 1)
- PLAUR (plasminogen activator, urokinase receptor)
- PLD6 (phospholipase D family member 6)
- PLSCR3 (phospholipid scramblase 3)
- PMAIP1 (phorbol-12-myristate-13-acetate-induced protein 1)
- PPARG (peroxisome proliferator activated receptor gamma)
- PPIF (peptidylprolyl isomerase F)
- PRELID1 (PRELI domain containing 1)
- PSMD10 (proteasome 26S subunit, non-ATPase 10)
- PYCARD (PYD and CARD domain containing)
- RALA (RAS like proto-oncogene A)
- RALBP1 (ralA binding protein 1)
- SIVA1 (SIVA1 apoptosis inducing factor)
- SLC25A5 (solute carrier family 25 member 5)
- SLC35F6 (solute carrier family 35 member F6)
- SPIRE1 (spire type actin nucleation factor 1)
- SSBP1 (single stranded DNA binding protein 1)
- STAT2 (signal transducer and activator of transcription 2)
- TFRC (transferrin receptor)
- TMEM102 (transmembrane protein 102)
- TMEM135 (transmembrane protein 135)
- TMEM14A (transmembrane protein 14A)
- TNFSF10 (TNF superfamily member 10)
- TP53 (tumor protein p53)
- TRIAP1 (TP53 regulated inhibitor of apoptosis 1)
- VAT1 (vesicle amine transport 1)
- YME1L1 (YME1 like 1 ATPase)
- ZNF205 (zinc finger protein 205)

GO term: regulation of mitochondrion organization
Any process that modulates the frequency, rate or extent of a process involved in the formation, arrangement of constituent parts, or disassembly of a mitochondrion.
Identifier: GO:0010821
Synonyms: regulation of mitochondrion organisation
Parent terms: is a regulation of organelle organization
Regulates: regulates mitochondrion organization
Child terms with annotated genes: regulation of mitochondrial fusion (16); regulation of mitochondrial fission (32); regulation of release of cytochrome c from mitochondria (41); regulation of mitochondrial outer membrane permeabilization involved in apoptotic signaling pathway (19); positive regulation of mitochondrial DNA metabolic process (2); regulation of cristae formation (4)
